Trafficking and processing of endosomal TLR
Homo sapiens, Harmonizome dataset Reactome Pathways

Link: http://www.reactome.org/PathwayBrowser/#/R-HSA-1679131
Set type: pathway
Association: protein-pathway associations from curated pathways
Measurement: association by literature curation

Genes (13):
- CNPY3 (canopy FGF signaling regulator 3)
- CTSB (cathepsin B)
- CTSK (cathepsin K)
- CTSL (cathepsin L)
- CTSS (cathepsin S)
- CTSV (cathepsin V)
- HSP90B1 (heat shock protein 90 beta family member 1)
- LGMN (legumain)
- TLR3 (toll like receptor 3)
- TLR7 (toll like receptor 7)
- TLR8 (toll like receptor 8)
- TLR9 (toll like receptor 9)
- UNC93B1 (unc-93B1 regulator of TLR signaling)
